Gene set: response to yeast (GO:0001878)
Species: Danio rerio
Database: FishEnrichr library GO Biological Process 2018
Set type: genes annotated to a Gene Ontology biological process

Genes (24):
atp6v0ca ccny cebpb cyb5r2 cyp51a1 dgat1b hip1 hspa5 kmo limk1a mcm4 mogat2 nap1l1 nsdhl orc1 pank1a ppp1r3c2b ppp6c psmd14 sc5d slc15a2 src traf3 xpo1b
